Organism: Rattus norvegicus
Source: miEAA, GO Annotations indirect mature

microRNAs (1):
rno-miR-1-3p

microRNA set: ATP transport (GO:0015867)
